GO term: L-arabinose metabolic process
Species: Homo sapiens
Database: Gene Ontology annotations
Description: The chemical reactions and pathways involving L-arabinose, the D-enantiomer of arabino-pentose. L-arabinose occurs free, e.g. in the heartwood of many conifers, and in the combined state, in both furanose and pyranose forms, as a constituent of various plant hemicelluloses, bacterial polysaccharides etc.
Identifier: GO:0046373
Synonyms: L-arabinose metabolism
Parent terms: is a arabinose metabolic process
Aspect: biological process
Evidence codes: IEA electronic annotation

Genes annotated directly (2):
- OTOGL (otogelin like): involved in, IEA
- OTOG (otogelin): involved in, IEA
